microRNA set: MIR391
Organism: Arabidopsis thaliana
Source: miEAA, miRBase Family precursor

microRNAs (1):
ath-MIR391
